response to growth factor
Danio rerio, Gene Ontology annotations

Any process that results in a change in state or activity of a cell or an organism (in terms of movement, secretion, enzyme production, gene expression, etc.) as a result of a growth factor stimulus.

Identifier: GO:0070848
Synonyms: response to growth factor stimulus
Parent terms: is a response to endogenous stimulus
Child terms with annotated genes: response to epidermal growth factor (4); cellular response to growth factor stimulus (95); response to transforming growth factor beta (18); response to BMP (27); response to fibroblast growth factor (24); response to nerve growth factor (11)
Aspect: biological process
Evidence codes: IEA electronic annotation; ISS sequence or structural similarity

Genes annotated directly (2):
- tbc1d7 (TBC1 domain family, member 7): involved in, ISS
- pdgfrb (platelet-derived growth factor receptor, beta polypeptide): involved in, IEA

Further genes annotated to more specific terms (95):
- acvr1ba (activin A receptor type 1Ba)
- acvr1bb (activin A receptor type 1Bb)
- acvr1c (activin A receptor type 1C)
- acvr1l (activin A receptor, type 1 like)
- acvr2bb (activin A receptor type 2Bb)
- acvrl1 (activin A receptor like type 1)
- akt1s1 (AKT1 substrate 1 (proline-rich))
- appl1 (adaptor protein, phosphotyrosine interacting with PH domain and leucine zipper 1)
- bmp7b (bone morphogenetic protein 7b)
- bmp8a (bone morphogenetic protein 8a)
- bmpr1ab (bone morphogenetic protein receptor type 1Ab)
- bmpr1ba (bone morphogenetic protein receptor type 1Ba)
- bmpr2a (bone morphogenetic protein receptor type 2a)
- ccbe1 (collagen and calcium binding EGF domains 1)
- churc1 (churchill domain containing 1)
- cnpy1 (canopy FGF signaling regulator 1)
- dstyk (dual serine/threonine and tyrosine protein kinase)
- dusp22a (dual specificity phosphatase 22a)
- dusp22b (dual specificity phosphatase 22b)
- dusp3a (dual specificity phosphatase 3a)
- eng (endoglin)
- ext2 (exostosin glycosyltransferase 2)
- fcho1 (FCH and mu domain containing endocytic adaptor 1)
- fgf16 (fibroblast growth factor 16)
- fgf17 (fibroblast growth factor 17)
- fgf19 (fibroblast growth factor 19)
- fgf1a (fibroblast growth factor 1a)
- fgf3 (fibroblast growth factor 3)
- fgf8a (fibroblast growth factor 8a)
- fgf8b (fibroblast growth factor 8b)
- fgfbp1a (fibroblast growth factor binding protein 1a)
- fgfr1a (fibroblast growth factor receptor 1a)
- fgfr1b (fibroblast growth factor receptor 1b)
- fgfr2 (fibroblast growth factor receptor 2)
- fgfr3 (fibroblast growth factor receptor 3)
- fgfr4 (fibroblast growth factor receptor 4)
- flt4 (fms related receptor tyrosine kinase 4)
- foxh1 (forkhead box H1)
- frs2a (fibroblast growth factor receptor substrate 2a)
- frs2b (fibroblast growth factor receptor substrate 2b)
- frs3 (fibroblast growth factor receptor substrate 3)
- garem1 (GRB2 associated regulator of MAPK1 subtype 1)
- gata3 (GATA binding protein 3)
- gdf2 (growth differentiation factor 2)
- gdf3 (growth differentiation factor 3)
- gdf6a (growth differentiation factor 6a)
- gdf6b (growth differentiation factor 6b)
- gdf7 (growth differentiation factor 7)
- inppl1a (inositol polyphosphate phosphatase like 1a)
- itgb5 (integrin subunit beta 5)
- kdr (kinase insert domain receptor (a type III receptor tyrosine kinase))
- kdrl (kinase insert domain receptor like)
- kidins220a (kinase D interacting substrate 220a)
- kidins220b (kinase D interacting substrate 220b)
- ltbp3 (latent transforming growth factor beta binding protein 3)
- map3k7 (mitogen-activated protein kinase kinase kinase 7)
- mstnb (myostatin b)
- ndnf (neuron-derived neurotrophic factor)
- ngfa (nerve growth factor a (beta polypeptide))
- ngfb (nerve growth factor b (beta polypeptide))
- nrp1a (neuropilin 1a)
- ntf3 (neurotrophin 3)
- ntf4 (neurotrophin 4)
- ntrk1 (neurotrophic tyrosine kinase, receptor, type 1)
- ntrk2b (neurotrophic tyrosine kinase, receptor, type 2b)
- ntrk3a (neurotrophic tyrosine kinase, receptor, type 3a)
- ntrk3b (neurotrophic tyrosine kinase, receptor, type 3b)
- pde8a (phosphodiesterase 8A)
- pde8b (phosphodiesterase 8B)
- rgma (repulsive guidance molecule BMP co-receptor a)
- rgmd (RGM domain family, member D)
- scube1 (signal peptide, CUB domain, EGF-like 1)
- scube2 (signal peptide, CUB domain, EGF-like 2)
- scube3 (signal peptide, CUB domain, EGF-like 3)
- shoc2 (SHOC2 leucine rich repeat scaffold protein)
- si:ch211-167j9.5 (si:ch211-167j9.5)
- smad1 (SMAD family member 1)
- smad10a (SMAD family member 10a)
- smad2 (SMAD family member 2)
- smad4a (SMAD family member 4a)
- smad5 (SMAD family member 5)
- smad9 (SMAD family member 9)
- tbx2b (T-box transcription factor 2b)
- tgfb1b (transforming growth factor, beta 1b)
- tgfb3 (transforming growth factor, beta 3)
- tgfb5 (transforming growth factor, beta 5)
- tgfbr2l (transforming growth factor beta receptor-like)
- tmem100a (transmembrane protein 100a)
- tp53 (tumor protein p53)
- vegfaa (vascular endothelial growth factor Aa)
- wfikkn1 (WAP, follistatin/kazal, immunoglobulin, kunitz and netrin domain containing 1)
- zdhhc13 (zDHHC palmitoyltransferase 13)
- zdhhc16a (zDHHC palmitoyltransferase 16a)
- zeb2a (zinc finger E-box binding homeobox 2a)
- zyx (zyxin)
